Set: chromophobe adenoma
Species: Homo sapiens
Database: Harmonizome dataset DISEASES Text-mining Gene-Disease Association Evidence Scores
Set type: disease
Association: gene-disease associations from automated text-mining of biomedical literature
Measurement: association by text-mining

Genes (12):
PRL, TRH, POMC, SLC7A4, GNRH1, AVP, FLCN, GHRH, GH1, SERPINA7, CRH, INS
